Disease: cataract 46 juvenile-onset
Species: Danio rerio
Database: Alliance of Genome Resources disease annotations
Description: A cataract that has material basis in homozygous mutation in the LEMD2 gene on chromosome 6p21.
Identifier: DOID:0110243
Synonyms: cataract, Hutterite type; CTRCT46; juvenilae cataract Hutterite type; juvenile cataract, Hutterite type; juvenile-onset cataract-46 with or without arrhythmic cardiomyopathy
Parent terms: is a autosomal recessive disease; is a cataract
Evidence codes: IEA electronic annotation

Associated genes (1):
- lemd3 (LEM domain containing 3): implicated via orthology, IEA based on lem-2 (Cel)
